Organism: Mus musculus
Source: Gene Ontology annotations
Aspect: biological process
Evidence codes: IMP mutant phenotype

Genes annotated directly (1):
- Crb3 (crumbs family member 3): involved in, IMP PMID:21145499

Further genes annotated to more specific terms (115):
Enpp2 Lrtm2 Nlgn3 Srpx2 Slitrk3 Syndig1 Irx3 Ghrl Tsc1 Cav1 Vstm5 Nlgn1 St8sia2 Thbs2 Cul5 Thy1 Nrxn1 Lrtm1 Slitrk1 Cldn5 Smad3 Iqsec2 Iqgap1 Efna5 Grid2
Iqsec1 Ephb3 Clstn2 Agrn Ube2v2 Lrrn3 Sema4a Cldn1 Nphp4 Ankrd28 Dlg5 Ptprd Gsk3b Nlgn2 Cntnap2 Slit2 Ephb1 Pik3r1 Slitrk6 Adgrl1 Opcml Ace2 Itgb1bp1 Myoc Cbln2
Actr3 Ephb2 Acvrl1 Cbln1 Slitrk4 Asic2 Il1rap S100a10 Tek Sema4d Lrrc4c Hopx Xlr3b Il17a Nrp1 Il1rapl1 Rac1 Prkca Wnt4 Gdf2 Clstn3 Agt Fmn1 Vegfa Poldip2
Lims1 Rnf7 Cfl1 Wnt7a Map4k4 Lrrn1 Adnp Oxt Stau2 Epha2 Slitrk2 Nphp1 Dlg4 Musk Ptpn11 Col16a1 Cttn Myh9 Ppm1f Fermt2 Sdc4 Clstn1 Oxtr Ptprj Cux2
Eef2k Bdnf Abl1 Lrrc4b Tbx5 Dsg3 Kdr Hrg Slitrk5 Rab40c Rock1 Cdkl5 Bhlhb9 Epb41l5 Xlr4b

GO term: positive regulation of cell junction assembly
Any process that activates or increases the frequency, rate or extent of cell junction assembly.
Identifier: GO:1901890
Synonyms: up regulation of cell junction assembly; up-regulation of cell junction assembly; upregulation of cell junction assembly
Parent terms: is a positive regulation of cellular component biogenesis; is a positive regulation of cellular component organization; is a regulation of cell junction assembly
Regulates: positively regulates cell junction assembly
Child terms with annotated genes: positive regulation of focal adhesion assembly (35); positive regulation of synapse assembly (64); positive regulation of bicellular tight junction assembly (10); positive regulation of gap junction assembly (7)
